nuclear envelope
Sus scrofa, Gene Ontology annotations

The double lipid bilayer that encloses the nucleus, separating its contents from the cytoplasm. It consists of an inner and outer nuclear membrane, with an intermembrane space (20-40 nm wide, also called the perinuclear space) between them. The envelope is supported by the nuclear lamina and contains nuclear pore complexes, which regulate molecular transport.

Identifier: GO:0005635
Parent terms: is a organelle envelope; part of nucleus; part of endomembrane system
Child terms with annotated genes: nuclear envelope lumen (7); nuclear pore (65); nuclear lamina (8); nuclear membrane (168); microtubule organizing center attachment site (10); nuclear membrane protein complex (10)
Aspect: cellular component
Evidence codes: IBA biological aspect of ancestor; IDA direct assay; IEA electronic annotation; ISS sequence or structural similarity

Genes annotated directly (16):
- MAD1L1 (mitotic arrest deficient 1 like 1): colocalizes with, IEA | is active in, IBA
- ATR (ATR serine/threonine kinase): is active in, IEA | located in, IEA
- DNASE1 (deoxyribonuclease 1): located in, IEA; ISS
- MTOR (mechanistic target of rapamycin kinase): part of, IEA
- ATP1B4 (ATPase Na+/K+ transporting family member beta 4): located in, IDA PMID:14656723
- LEMD2 (LEM domain nuclear envelope protein 2): colocalizes with, IEA | is active in, IBA
- NUP42 (nucleoporin 42): colocalizes with, IBA; IEA
- FXR1 (FMR1 autosomal homolog 1): is active in, IEA
- NPC1 (NPC intracellular cholesterol transporter 1): located in, IEA; ISS
- LMNA (lamin A/C): located in, IEA; ISS
- TYRO3 (TYRO3 protein tyrosine kinase): located in, ISS
- RGPD4 (RANBP2 like and GRIP domain containing 4): part of, IEA
- ALOX5AP (arachidonate 5-lipoxygenase activating protein): is active in, IBA | located in, IEA; ISS
- GLE1 (GLE1 RNA export mediator): part of, IEA
- LMNB1 (lamin B1): colocalizes with, IEA | located in, IEA
- OTULINL (OTU deubiquitinase with linear linkage specificity like): colocalizes with, IEA

Genes annotated directly: located in, IEA (89):
CHMP2A, CLGN, ITPR1, LRRC59, CTDNEP1, RBM15B, MAPK3, LOC102159943, FANCL, NUP107, RAN, SYNE2, NUP188, PARP1, NELL1, NUP98, NUP50, SYNE4, NUP210, UBXN4, GPX4, AGPAT3, NUP155, RAE1, OIT3,
BAX, CEP192, VRK2, POLR2M, RTN4, TERB2, GMCL1, DST, RAB40B, NUP62, NUP214, NUP88, NUP35, LBR, SHISA5, LOC100622780, TMEM170A, RTCB, CDK2, NAPEPLD, BICD2, SYNE3, IST1, TERB1, NUP93,
GOLT1A, MNS1, LMNB2, WDFY3, GPER1, TNKS2, A0A5G2R996, RANGAP1, EMD, CALR3, TOR1AIP2, C14H12orf43, NUP37, PAFAH1B1, TOR1AIP1, TMEM43, ITSN1, LEMD3, ATRAID, CALR, S100A6, MTA1, AHCTF1, CENPF, BANF1,
NUP133, A0A5G2QZ41, AKAP6, RNF43, NUP54, NUP153, PGRMC2, BNIP1, TMPO, NDC1, RNF180, SIGMAR1, A0A287ADF8, KPNB1

Genes annotated directly: is active in, IBA (18):
A0A5G2QRP7 CHMP4A CHMP4B CHMP5 CHMP6 CSE1L IPO11 IPO13 IPO8 IPO9 LMNTD1 NEMP2 PARP8 SPAG4 SUN3 SUN5 TOR3A TOR4A

Genes annotated directly: is active in, IBA | located in, IEA (13):
- ALOX5 (arachidonate 5-lipoxygenase)
- BNIP3 (BCL2 interacting protein 3)
- BNIP3L (BCL2 interacting protein 3 like)
- LOC100739485 (phosphatidylinositol-3,5-bisphosphate 3-phosphatase MTMR6)
- LTC4S (leukotriene C4 synthase)
- MTMR8 (myotubularin related protein 8)
- NEMP1 (nuclear envelope integral membrane protein 1)
- PARP16 (poly(ADP-ribose) polymerase family member 16)
- PLPP7 (phospholipid phosphatase 7 (inactive))
- SLC67A1 (solute carrier family 67 member 1)
- SUN1 (Sad1 and UNC84 domain containing 1)
- TNPO3 (transportin 3)
- TOR1B (torsin family 1 member B)

Genes annotated directly: located in, ISS; IEA (4):
- ABCF1 (ATP binding cassette subfamily F member 1)
- DCTN1 (dynactin subunit 1)
- DES (desmin)
- NRM (nurim)

Further genes annotated to more specific terms (160):
A0A4X1T5V1, A0A8W4F7V8, A0A8W4FF30, A0A8W4FJ50, A0A8W4FRL2, AAAS, ADRA1A, ADRA1B, AMBP, ANXA4, APP, AQP1, ARL6IP6, BCL2L1, BCL2L10, BOK, BRIP1, BROX, CACYBP, CASC3, CCND1, CCND2, CD2AP, CDK4, CDK6,
CEMIP, CEPT1, CETN2, CETN3, CHMP1A, CHMP2B, CLIC1, CLMN, CNEP1R1, CPNE1, CUEDC2, DHCR7, DHX37, DISP3, DMPK, DNAJB12, DNAJC1, DPY19L2, DTL, DUSP2, EGFR, ENY2, ERBIN, ERN1, F1SRM6,
FAM111B, FAM209B, FZR1, GCH1, GHRHR, GNAQ, GPR3, GRK5, GTF3C3, HABP4, HAX1, HLCS, IGF2R, INPP4A, IPO5, ITPRIP, KASH5, KDR, KDSR, KLHDC2, KPNA2, LMNTD2, LOC100737265, LOC110258677, LYPLA1,
MACO1, MAD2L1, MAD2L1BP, MAJIN, MCM3AP, MINDY3, MRTFA, MX1, MX2, MYO6, MYOF, MYORG, NAV3, NLRP6, NOC4L, NPAP1, NUP160, NUP205, NUP210L, NUP62CL, NUP85, NUTF2, NXF1, NXT1, NXT2,
OSBPL3, OSBPL7, OSBPL8, PARP11, PCID2, PHF11, PHF20, PLCB1, PLPP6, POM121C, PRICKLE1, PSEN1, PSEN2, PTGDS, PTGS2, RANBP1, RANBP17, RANBP3L, RBM15, RBMX2, RETSAT, RIF1, RNF220, RNF6, RTEL1,
SEC13, SETBP1, SLC22A3, SLC75A1, SNUPN, SORT1, SPAST, SUMO1, SUN2, SUV39H1, TAF3, TBC1D20, TET1, TM7SF2, TMC6, TMC8, TMEM120A, TMEM120B, TMEM147, TMEM168, TMEM18, TMEM201, TMEM38A, TMEM53, TMEM97,
TNRC18, TPR, TRIM27, TUBB, UNC50, XPO4, ZBED1, ZC3HC1, ZNF354C, ZNF383
